Disease: Familial Partial Lipodystrophy, Type 2
Species: Homo sapiens
Database: DisGeNET, curated associations
UMLS: C1720860
Class: Disease or Syndrome

Associated genes (7):
- LMNA (lamin A/C): score 0.80; CTD, GENOMICS_ENGLAND, ORPHANET, UNIPROT; 19 papers
- PPARG (peroxisome proliferator activated receptor gamma): score 0.52; CTD; 1 papers
- AKT2 (AKT serine/threonine kinase 2): score 0.30; CTD; 1 papers
- CAV1 (caveolin 1): score 0.30; CTD; 1 papers
- LIPE (lipase E, hormone sensitive type): score 0.30; CTD; 0 papers
- PLIN1 (perilipin 1): score 0.30; CTD; 0 papers
- CIDEC (cell death inducing DFFA like effector c): score 0.30; CTD; 0 papers
